Leukodystrophy
Homo sapiens, Enrichr library DisGeNET

Set type: genes associated with a disease
Resource: https://www.disgenet.org

Genes (203):
MCOLN1, NDUFS8, COQ2, NFU1, CSF2, KIF5A, POLR1C, OCLN, ATPAF2, NDUFAF4, PEX1, MAG, SNORD118, PEX6, PLA2G6, COQ8A, SPART, ISCA2, YWHAZ, PSAP, COL4A1, SPG21, CTC1, MIR19B1, CLCN2,
TYMP, GTF2H5, HTRA1, ATP7A, DGUOK, ALDH3A2, RRM2B, GLB1, MPV17, VPS11, SUCLA2, TYR, NKX6-2, RNASEH2A, ASPA, SURF1, POLR3B, ERCC2, EIF2B4, EIF2S2, HMBS, NDUFA1, NDUFV2, SCP2, AARS2,
AIMP1, ABCD1, HSPD1, DARS2, OCRL, SUMF1, SLC16A2, TYROBP, SPAST, POLG2, GJB1, FA2H, FOLR1, ACOX1, NOTCH3, NDUFAF1, EIF2B2, PYCR2, NDUFAF2, POLG, GFM1, CYP27A1, SLC25A4, TREX1, ACBD5,
PEX12, NDUFA11, GALC, FBXL4, SPG11, TACO1, SLC25A12, PEX26, EIF2B1, ATP7B, AIFM1, ERCC6, CNTNAP1, NPC1, D2HGDH, RAB11B, MPLKIP, NDUFAF3, CSF1R, PRDX5, IBA57, GBE1, UNC13D, SDHB, STX11,
NDUFS1, HYCC1, NDUFAF5, SAMHD1, OLIG1, VTN, TUBB4A, DAG1, SDHAF1, RNASEH2B, EIF2B5, ITGA2B, POLR1A, GLA, ETFDH, FUCA1, SLC17A5, PHGDH, MRPS16, GJC2, SLC13A5, BCAP31, NDUFS7, ERCC8, TWNK,
HEXA, OLIG2, HEPACAM, SDHA, NDUFB3, MLC1, SLC27A6, FOXRED1, PTHLH, EARS2, NDUFS6, CDSN, ARSA, NDUFS3, LMNB1, ABAT, NUBPL, ABCB6, PPT1, COX10, TIMMDC1, GFAP, EIF2AK4, EIF2B3, NDUFB9,
HSD17B4, NPC2, SCO1, EEF1A1, PLP1, RNF216, GPM6B, BCS1L, RNASEH2C, SCO2, RNASET2, DNAH8, PEX10, SPG7, IFIH1, COQ9, LAMC2, LGALS14, PLEKHG2, TMEM126B, L2HGDH, MIR219A1, PDXP, PSAT1, EDNRB,
ADAR, PLA2G1B, GJA1, ATN1, LMNB2, TMEM106B, NAXE, ERCC3, NDUFS2, NADK2, ZFYVE26, STXBP2, CYP7B1, PEX3, RARS1, BOLA3, COX15, CYP2U1, GLRX5, POLR3A, PRF1, NDUFA2, ATRN, PLB1, NDUFS4,
NDUFV1, SOX10, TUFM
